Organism: Caenorhabditis elegans
Source: Gene Ontology annotations
Aspect: molecular function
Evidence codes: IEA electronic annotation

Genes annotated directly: enables, IEA (21):
- goa-1 (Guanine nucleotide-binding protein G(o) subunit alpha)
- gpa-1 (Guanine nucleotide-binding protein alpha-1 subunit)
- gpa-10 (Guanine nucleotide-binding protein alpha-10 subunit)
- gpa-11 (Guanine nucleotide-binding protein alpha-11 subunit)
- gpa-12 (Guanine nucleotide-binding protein alpha-12 subunit)
- gpa-13 (Guanine nucleotide-binding protein alpha-13 subunit)
- gpa-14 (Guanine nucleotide-binding protein alpha-14 subunit)
- gpa-15 (Guanine nucleotide-binding protein alpha-15 subunit)
- gpa-16 (Guanine nucleotide-binding protein alpha-16 subunit)
- gpa-17 (G Protein, Alpha subunit)
- gpa-18 (G Protein, Alpha subunit)
- gpa-2 (Guanine nucleotide-binding protein alpha-2 subunit)
- gpa-3 (Guanine nucleotide-binding protein alpha-3 subunit)
- gpa-4 (Guanine nucleotide-binding protein alpha-4 subunit)
- gpa-5 (Guanine nucleotide-binding protein alpha-5 subunit)
- gpa-6 (Guanine nucleotide-binding protein alpha-6 subunit)
- gpa-7 (Guanine nucleotide-binding protein alpha-7 subunit)
- gpa-8 (Guanine nucleotide-binding protein alpha-8 subunit)
- gpa-9 (Guanine nucleotide-binding protein alpha-9 subunit)
- gsa-1 (Guanine nucleotide-binding protein G(s) subunit alpha)
- odr-3 (Guanine nucleotide-binding protein alpha-17 subunit)

GO term: G-protein beta/gamma-subunit complex binding
Binding to a complex of G-protein beta/gamma subunits.
Identifier: GO:0031683
Parent terms: is a protein-containing complex binding
